Gene list: megakaryocytic leukemia
Species: Homo sapiens
Database: Harmonizome dataset DISEASES Text-mining Gene-Disease Association Evidence Scores
Description: A leukemia that derives_from blood-forming tissue in which megakaryocytes proliferate in the bone marrow and circulate in the blood in large numbers. (Human Disease Ontology, DOID_8761)
Set type: disease
Association: gene-disease associations from automated text-mining of biomedical literature
Measurement: association by text-mining

Genes (138):
MRTFA, RBM15, ITGB3, ITGA2B, GP1BA, JAK3, SRF, CBFA2T3, GLIS2, ACIN1, GATA1, THPO, IL3, PF4, RUNX1, RBM6, JAK2, ZFPM1, CD33, MPO, MLLT10, CD36, CSF2, OPRK1, DUSP14,
ST7L, SETD1B, CD34, CD7, TUBB1, PPBP, HNRNPU, HLA-DPA1, SMC3, QRSL1, NUP98, MAP3K9, ETV6, MRTFB, F8, NIPBL, JAK1, ST18, TYK2, HEXIM1, CDA, ESPL1, MYL9, GP9, SCARB2,
GET1, ETS2, VWF, ACP3, PACRG, EPOR, SCARB1, AGO2, NFAT5, CBS, MEIS1, NFYA, TRAF5, RBPJ, DLEC1, CCNT1, FLT3, ECT2, KDM5A, STAG2, GYPE, DYRK1A, TRIB1, GATA2, TRAF2,
AURKA, LAT, PDS5B, MPL, SMC1A, TUBB, ZYX, WNT2B, SPN, CD14, ETS1, IL11, CSF2RA, PNMA1, RAD21, EVPL, SEMA6C, RAP1A, FANCL, NOTCH1, SMARCA2, CLNK, CD9, VCL, BST2,
MX2, LONP1, NFKBIB, KITLG, AMFR, FUT4, HBG2, IL9, MYOCD, APOC1, NUMB, ADGRV1, SH2B3, RHOB, SETD2, MNX1, TGFB1, WNT2, BCR, TFRC, ATP1A1, HOXA10, EZH2, CD19, CDK9,
PRAME, ALAS2, P2RY2, CEBPD, CD38, CEBPB, ITGAL, PI3, CTCF, CD22, DLK1, SELP, CHL1
